Disease: hereditary nonpolyposis colorectal cancer type 7
Species: Mus musculus
Database: Alliance of Genome Resources disease annotations
Description: A Lynch syndrome that has material basis in mutation in the MLH3 gene on chromosome 14q24.3.
Identifier: DOID:0070276
Synonyms: hereditary nonpolyposis colorectal cancer-7; HNPCC7; MLH3-related Lynch syndrome
Parent terms: is a Lynch syndrome
Evidence codes: IEA electronic annotation

Associated genes (1):
- Mlh3 (mutL homolog 3): implicated via orthology, IEA based on MLH3 (Hsa), MLH3 (Sce)
